Organism: Staphylococcus aureus USA300
Source: iModulonDB, dataset staph_precise165
Method: independent component analysis of an RNA expression compendium
Expression variance explained: 0.49%

Member genes:
- betA (USA300HOU_RS14155): oxygen-dependent choline dehydrogenase [Amino acid transport and metabolism]
- gbsA (USA300HOU_RS14160): betaine-aldehyde dehydrogenase [Energy production and conversion]
- cudT (USA300HOU_RS14180): choline transporter BetT [Inorganic ion transport and metabolism]

iModulon: BetR iModulon
Function: Stress Response
Category: regulatory
